Organism: Mus musculus
Source: TFLink, small-scale evidence

Targets (13):
- Dmp1 (dentin matrix protein 1): inferred by curator [TRRUST]; PMID 21062982, 29087512
- Rel (Rel proto-oncogene, NFKB subunit): inferred by curator [TRRUST]; PMID 29087512, 10597218
- Snd1 (staphylococcal nuclease and tudor domain containing 1): inferred by curator [TRRUST]; PMID 29087512, 20363924
- Csf2 (colony stimulating factor 2 (granulocyte-macrophage)): inferred by curator [TRRUST]; PMID 24899500, 29087512
- Il23a (interleukin 23, alpha subunit p19): inferred by curator [TRRUST]; PMID 29087512, 17982049
- Sh2d3c (SH2 domain containing 3C): inferred by curator [TRED]; PMID 17202159
- Ccnd1 (cyclin D1): inferred by curator [TRRUST]; PMID 16260626, 29087512, 17008396, 11713278
- Relb (Relb proto-oncogene, NFKB subunit): inferred by curator [TRRUST]; PMID 29087512, 14707043
- Dmtf1 (cyclin D binding myb like transcription factor 1): inferred by curator [TRRUST]; PMID 21062982, 29087512
- Myc (Myc proto-oncogene, bHLH transcription factor): inferred by curator [TRRUST]; PMID 16260626, 29087512
- Hif1a (hypoxia inducible factor 1, alpha subunit): inferred by curator [TRRUST]; PMID 19414801, 29087512
- Hes1 (hes family bHLH transcription factor 1): inferred by curator [TRRUST]; PMID 24892805, 29087512
- Chat (choline O-acetyltransferase): inferred by curator [TRED]; PMID 17202159

Transcription factor: Nfkb2 (nuclear factor of kappa light polypeptide gene enhancer in B cells 2, p49/p100)
